Organism: Drosophila melanogaster
Source: Alliance of Genome Resources curated wild-type expression

Genes expressed here (2):
- dsx (doublesex): (adult stage, in situ reporter) PMID:27326931
- fru (fruitless): (adult stage, in situ reporter) PMID:38295797

Structure: adult doublesex TN1A (male) neuron
TN1 neuron that projects mostly posteriorly into the dorsal mesothoracic neuromere, innervating both hemispheres, with a branch also projecting anteriorly into the dorsal prothoracic neuromere (Shirangi et al., 2016). It is synapsed to the hg1 motorneuron and it is involved in male sine, but not pulse, song generation (Shirangi et al., 2016; Lillvis et al., 2024). It is cholinergic (Lillvis et al., 2024). There are approximately 11 of these cells per hemisphere and some express fruitless in addition to doublesex (Lillvis et al., 2024).
Identifier: FBbt:00048100
Synonyms: dsx-TN1A
Parent terms: is a adult doublesex TN1 (male) neuron; is a adult premotor neuron; is a adult cholinergic neuron
